Organism: Sus scrofa
Source: Gene Ontology annotations
Aspect: biological process
Evidence codes: IBA biological aspect of ancestor; IEA electronic annotation; ISS sequence or structural similarity

Genes annotated directly (2):
- OPTN (optineurin): involved in, ISS; IBA; IEA
- TMED5 (transmembrane p24 trafficking protein 5): involved in, IBA; IEA

Genes annotated directly: involved in, IEA (6):
- MYO18A (myosin XVIIIA)
- GCC2 (GRIP and coiled-coil domain containing 2)
- VAMP4 (vesicle associated membrane protein 4)
- FHDC1 (FH2 domain containing 1)
- TRIP11 (thyroid hormone receptor interactor 11)
- GORASP1 (golgi reassembly stacking protein 1)

GO term: Golgi ribbon formation
The formation of a continuous ribbon of interconnected Golgi stacks of flat cisternae.
Identifier: GO:0090161
Parent terms: is a Golgi organization
Child terms with annotated genes: asymmetric Golgi ribbon formation (1)
